Set: HP_HAIR_FOLLICLE_NEOPLASM
Species: Homo sapiens
Database: MSigDB 2026.2.Hs, Human Phenotype Ontology
Description: Hair follicle neoplasm. An uncontrolled autonomous cell-proliferation originating in a hair follicle, which is an epidermal adnexal structures responsible for hair growth. [https://orcid.org/0000-0002-0736-9199, NCIT:C7367]
Exact source: HP:0012843

Members (6):
PTEN, GJB6, SEC23B, GJB2, KLLN, CYLD
